# Decreased Fatty Acids Level MP:0005282

Organism: Mus musculus
Source: Enrichr library MGI Mammalian Phenotype Level 4 2024
Set type: genes associated with a phenotype
Resource: http://www.informatics.jax.org/

Genes (26):
Abhd5, Acacb, Acsbg1, Amacr, Cav1, Cidea, Dgat2, Elovl2, Fabp3, Fabp7, Fads3, Fgf21, Gk, Lpin1, Mboat7, Mgll, Mlxipl, P2ry13, Pex7, Plin5, Pnpla1, Cd36, Scd1, Slc27a5, Stat6,
Them5
